Organism: Homo sapiens
Source: Harmonizome dataset PFOCR Pathway Figure Associations 2023
Set type: pathway

Genes (12):
- ABCB1 (ATP binding cassette subfamily B member 1)
- ABCC2 (ATP binding cassette subfamily C member 2)
- ABCC3 (ATP binding cassette subfamily C member 3)
- ABCC4 (ATP binding cassette subfamily C member 4 (PEL blood group))
- ADA (adenosine deaminase)
- ATIC (5-aminoimidazole-4-carboxamide ribonucleotide formyltransferase/IMP cyclohydrolase)
- CBS (cystathionine beta-synthase)
- FPGS (folylpolyglutamate synthase)
- GART (phosphoribosylglycinamide formyltransferase, phosphoribosylglycinamide synthetase, phosphoribosylaminoimidazole synthetase)
- GGH (gamma-glutamyl hydrolase)
- MTHFR (methylenetetrahydrofolate reductase)
- RFC1 (replication factor C subunit 1)

Gene set: PMC3103151__F1
Intracellular pathway of folate metabolism with highlighted critical pathways of methotrexate (MTX) entry, effect and efflux (Pathway Figure Optical Character Recognition, )
Study: PMC3103151
Link: https://pfocr.wikipathways.org/figures/PMC3103151__F1.html
